# deafness, dystonia, and cerebral hypomyelination

Organism: Homo sapiens
Source: Rat Genome Database disease ontology annotations
Evidence codes: EXP inferred from experiment; IAGP association of genotype and phenotype

A syndrome characterized by motor and intellectual disabilities, dystonia, sensorineural deafness, white-matter changes and disorganization of the Golgi apparatus that has material basis in heterozygous mutation in the BCAP31 gene on chromosome Xq28.

Genes annotated directly (1):
- BCAP31 (B cell receptor associated protein 31): EXP from CTD; IAGP from ClinVar; IAGP from OMIM; 2 more

Identifier: DOID:0112123
Synonyms: BCAP31-related condition; contiguous Abcd1/Dxs1375e deletion syndrome; DDCH; severe motor and intellectual disabilities-sensorineural deafness-dystonia syndrome; severe motor and intellectual disabilities-sensorineural hearing loss-dystonia syndrome
Parent terms: is a X-linked dominant disease; is a chromosomal disease; is a syndrome; is a Multiple Abnormalities
